cell-cell junction maintenance
Danio rerio, Gene Ontology annotations

The maintenance of junctions between cells.

Identifier: GO:0045217
Synonyms: intercellular junction maintenance
Parent terms: is a cell junction maintenance; is a cell-cell junction organization
Child terms with annotated genes: desmosome maintenance (1); adherens junction maintenance (9)
Aspect: biological process
Evidence codes: IMP mutant phenotype

Genes annotated directly (3):
- mapk7 (mitogen-activated protein kinase 7): acts upstream of or within, IMP PMID:37256363
- prkci (protein kinase C, iota): acts upstream of or within, IMP PMID:21262462
- adamtsl4 (ADAMTS like 4): acts upstream of or within, IMP PMID:40784650

Further genes annotated to more specific terms (8):
- afdnb (afadin, adherens junction formation factor b)
- cdh1 (cadherin 1, type 1, E-cadherin (epithelial))
- ctnna1 (catenin alpha 1)
- fyna (FYN proto-oncogene, Src family tyrosine kinase a)
- inavaa (innate immunity activator a)
- jupa (junction plakoglobin a)
- plekha7a (pleckstrin homology domain containing A7a)
- yes1 (YES proto-oncogene 1, Src family tyrosine kinase)
